PMC4391941-ppat.1004737.s013.pdf-2-SOX6 SOX6
Homo sapiens, Enrichr library Rummagene transcription factors

Study: PMC4391941
Set type: gene sets mined from supplementary tables of open-access papers
Resource: https://rummagene.com/

Genes (33):
- AIM2 (absent in melanoma 2)
- EGR3 (early growth response 3)
- ELK1 (ETS transcription factor ELK1)
- FOS (Fos proto-oncogene, AP-1 transcription factor subunit)
- IRAK2 (interleukin 1 receptor associated kinase 2)
- IRAK4 (interleukin 1 receptor associated kinase 4)
- IRF1 (interferon regulatory factor 1)
- IRF2 (interferon regulatory factor 2)
- IRF3 (interferon regulatory factor 3)
- IRF6 (interferon regulatory factor 6)
- IRF9 (interferon regulatory factor 9)
- NFKBIB (NFKB inhibitor beta)
- RXRA (retinoid X receptor alpha)
- SMAD7 (SMAD family member 7)
- SOCS3 (suppressor of cytokine signaling 3)
- SOCS4 (suppressor of cytokine signaling 4)
- SOCS5 (suppressor of cytokine signaling 5)
- SOCS7 (suppressor of cytokine signaling 7)
- SOX1 (SRY-box transcription factor 1)
- SOX13 (SRY-box transcription factor 13)
- SOX14 (SRY-box transcription factor 14)
- SOX3 (SRY-box transcription factor 3)
- SOX30 (SRY-box transcription factor 30)
- SOX8 (SRY-box transcription factor 8)
- SOX9 (SRY-box transcription factor 9)
- SP7 (Sp7 transcription factor)
- SRF (serum response factor)
- STAT2 (signal transducer and activator of transcription 2)
- TBP (TATA-box binding protein)
- TLR4 (toll like receptor 4)
- TLR8 (toll like receptor 8)
- YAF2 (YY1 associated factor 2)
- YY1 (YY1 transcription factor)
